# protein-fructosamine 3-kinase activity

Organism: Rattus norvegicus
Source: Gene Ontology annotations
Aspect: molecular function
Evidence codes: IBA biological aspect of ancestor; IEA electronic annotation; ISO sequence orthology

Catalysis of the reaction: ATP + a [protein]-N6-D-fructosyl-L-lysine = ADP + H+ + a [protein]-N6-(3-O-phospho-D-fructosyl)-L-lysine.

Genes annotated directly (1):
- Fn3k (fructosamine 3 kinase): enables, IBA; IEA; ISO

Identifier: GO:0102194
Parent terms: is a kinase activity; is a catalytic activity, acting on a protein
